oxygen binding
Dictyostelium discoideum, Gene Ontology annotations

Binding to oxygen (O2).

Identifier: GO:0019825
Parent terms: is a small molecule binding
Aspect: molecular function
Evidence codes: IEA electronic annotation

Genes annotated directly (2):
- fhbB (hypothetical protein): enables, IEA
- fhbA (hypothetical protein): enables, IEA
